ectodermal dysplasia 13
Homo sapiens, Rat Genome Database disease ontology annotations

An ectodermal dysplasia characterized by severe oligodontia accompanied by anomalies of hair and skin that has material basis in homozygous or compound heterozygous mutation in the KREMEN1 gene on chromosome 22q12.1.

Identifier: DOID:0111650
Synonyms: ECTD13; ectodermal dysplasia 13, hair/tooth type; KREMEN1-RELATED DISORDER
Parent terms: is a autosomal recessive disease; is a ectodermal dysplasia
Evidence codes: IAGP association of genotype and phenotype

Genes annotated directly (1):
- KREMEN1 (kringle containing transmembrane protein 1): IAGP from ClinVar; IAGP from OMIM; IAGP from ClinVar PMID:25741868
